# 18356575-Table1b

Organism: Homo sapiens
Source: Harmonizome dataset GeneSigDB Published Gene Signatures
Set type: PubMedID
Association: gene-PubMedID associations by PubMedID of publication reporting gene signature
Measurement: association by data aggregation

Genes (19):
- ABCG2 (ATP binding cassette subfamily G member 2 (JR blood group))
- ADAR (adenosine deaminase RNA specific)
- APC (APC regulator of Wnt signaling pathway)
- AXIN1 (axin 1)
- BMP1 (bone morphogenetic protein 1)
- BTRC (beta-transducin repeat containing E3 ubiquitin protein ligase)
- CCNA2 (cyclin A2)
- CCND1 (cyclin D1)
- CCNE1 (cyclin E1)
- EP300 (EP300 lysine acetyltransferase)
- FGF1 (fibroblast growth factor 1)
- FGFR1 (fibroblast growth factor receptor 1)
- GJB1 (gap junction protein beta 1)
- ISL1 (ISL LIM homeobox 1)
- KAT7 (lysine acetyltransferase 7)
- NOTCH1 (notch receptor 1)
- NUMB (NUMB endocytic adaptor protein)
- PARD6A (par-6 family cell polarity regulator alpha)
- RB1 (RB transcriptional corepressor 1)

Study: PMID:18356575
Link: http://genesigdb.org/genesigdb/signaturedetail.jsp?signatureId=18356575-Table1b
